PRDM9 human tf ARCHS4 coexpression
Homo sapiens, Enrichr library ARCHS4 TFs Coexp

Set type: genes whose expression correlates most with the named gene across public RNA-seq samples
Resource: http://amp.pharm.mssm.edu/archs4

Genes (299):
ABCA9, AC002075.4, AC006539.2, AC007326.1, AC007563.4, AC007679.1, AC009963.6, AC010468.1, AC010733.5, AC013399.3, AC022153.1, AC025750.5, AC079250.1, AC091654.7, AC104978.1, ACKR2, ADAM1B, ADAM28, ADGRF2P, AKR1B15, AL023806.1, ANKRD42, AP000662.9, AP006285.1, AP006285.2,
APH1B, APLF, ARL8B, ARMC5, ASB3, ASPA, ATG4C, BEST4, BMS1P17, BTF3L4P3, C1QTNF4, CA5B, CARTPT, CATSPER2P1, CCDC144A, CCDC163, CCDC171, CD164, CD8B2, CENPI, CEP135, CEP83, CERKL, CFAP69, CH17-60O17.11,
CHRFAM7A, CIR1P1, CLEC2D, CLIC2, CLRN1, CPA5, CT47A12, CTAGE6, CTBP2P6, CTC-281F24.3, CTC-451P13.1, CTD-2013N17.1, CTD-2192J16.15, CTD-2290C23.1, CTD-2521M24.4, CTD-2542C24.14, CTD-2554C21.2, CTD-3035D6.1, CYP46A1, CYTL1, DCAF17, DHRS4L2, DUX4, DUX4L26, DUX4L7,
DYNLT5, EEF1A1P11, EEF1A1P13, EEF1A1P14, EEF1A1P16, EEF1A1P22, EEF1B2P3, EEF1B2P6, EIF5AP4, EIF5P1, ELOA3BP, ELOA3DP, ELOA3P, ELOBP1, ENOSF1, EPPIN, F2RL3, FAM151B, FAM30B, FAM30C, FAM90A12, FAM90A23, FAM90A24, FAM90A4P, FAUP1,
FDXR, FRG1GP, GGTA1P, GNRH1, GOLGA8DP, GOLGA8EP, GOLGA8Q, GOLGA8R, GPR82, GRM7, HCG4P7, HERC2P9, HLA-U, HMGN2P27, HNRNPA1L3, HOXA2, HOXB3, HRNR, HS2ST1, HTN1, HYCC2, IFNG, IGHVII-44-2D, KB-1205A7.1, KLRC4,
LA16C-306E5.2, LDHAL6CP, LINC00674, LINC02898, LRRC40, LY6G5C, MBTD1, MCPH1, MED23, METTL23, MYB, MYL6P5, NACA3P, NAP1L1P3, NDUFB5P1, NDUFS5P3, NOAZFP, NPIPB11, NUCB2, NUTM2B, NUTM2HP, NXNL2, OR4F3, PATE2, PJVK,
PNRC1, POLB, POTEC, PPIAL4C, PPIAP13, PPIAP30, PRDM16, PRDM7, PROM1, RANBP2, RBMX2P3, RBPMS, REXO1L1P, REXO1L6P, REXO1L8P, RHOH, RP1-190J20.2, RP1-278E11.3, RP11-118D22.3, RP11-118H4.1, RP11-134K1.2, RP11-16F15.2, RP11-1H15.1, RP11-20O24.1, RP11-234A1.1,
RP11-23E10.4, RP11-24H1.1, RP11-291L19.1, RP11-298I3.5, RP11-318K12.3, RP11-324H7.1, RP11-325L12.3, RP11-345J13.1, RP11-355O1.7, RP11-366M4.1, RP11-392P7.1, RP11-397E7.4, RP11-407P2.1, RP11-415K20.1, RP11-435I10.4, RP11-435P24.2, RP11-444J21.2, RP11-44F14.1, RP11-453N18.1, RP11-488L18.1, RP11-504P24.3, RP11-558O12.1, RP11-57C13.5, RP11-606M12.1, RP11-613M5.1,
RP11-646D13.1, RP11-64D22.1, RP11-69L16.5, RP11-749H20.3, RP11-756A22.7, RP11-778D9.4, RP3-449O17.1, RP3-486I3.4, RP4-612B18.1, RP4-758J24.4, RP5-1063M23.3, RP5-882O7.4, RPL10P14, RPL12P17, RPL12P37, RPL12P42, RPL12P8, RPL23AP2, RPL23AP3, RPL23AP89, RPL23AP96, RPL32P28, RPL35P2, RPL36P2, RPL5P35,
RPL7AP66, RPL7P2, RPL7P38, RPL7P48, RPL7P8, RPS15P5, RPS18P9, RPS26P15, RPS3A, RPS3AP25, RPS3AP39, RPS3AP41, RPS3AP47, RPS3AP49, RPS3AP5, RPSAP12, RPSAP3, RSL24D1P8, SCRN2, SDR42E2, SEPTIN7P9, SERPINB6, SKAP1, SLC22A16, SLC25A53,
SLC35E2A, SLFN12L, SMG1P5, SOD1P3, SPATA17, SPATA6L, SPDYE15, SPIDR, SPIN1, SRD5A1, SRSF10P1, SSX6P, STK24P1, STRC, STXBP3, STXBP5, SUB1P3, SULT1C5P, SYPL1, TFB2M, TMEM160, TNFSF8, TPGS1, TPH2, TPT1P5,
TRAPPC3L, TRAV10, TRBJ2-5, TRBV18, TXNP5, U2AF1L4, UNC93B6, USP17L11, USP17L2, USP17L20, USP17L22, USP17L6P, USP17L7, VDAC1P4, ZBTB8B, ZC3H11D, ZFAND4, ZNF347, ZNF417, ZNF562, ZNF594, ZNF671, ZNF831, ZNHIT3
